regulation of chemokine production
Macaca mulatta, Gene Ontology annotations

Any process that modulates the frequency, rate, or extent of chemokine production.

Identifier: GO:0032642
Parent terms: is a regulation of cytokine production
Regulates: regulates chemokine production
Child terms with annotated genes: regulation of fractalkine production (1); negative regulation of chemokine production (13); positive regulation of chemokine production (53); regulation of chemokine (C-X-C motif) ligand 9 production (1); regulation of monocyte chemotactic protein-1 production (13); regulation of macrophage inflammatory protein 1 alpha production (4); regulation of chemokine (C-C motif) ligand 4 production (1); regulation of chemokine (C-C motif) ligand 5 production (7); regulation of IP-10 production (4); regulation of chemokine (C-X-C motif) ligand 1 production (4); regulation of chemokine (C-X-C motif) ligand 2 production (11)
Aspect: biological process
Evidence codes: IEA electronic annotation

Genes annotated directly (1):
- SNAI2 (snail family transcriptional repressor 2): involved in, IEA

Further genes annotated to more specific terms (65):
NR1H4, HAVCR2, TIRAP, WNT5A, IL33, CHIA, IL33R, TLR3, OAS3, CARD9, IFNG, C5, F2RL1, TLR7, SOCS5, FOXP1, IL4R, HMGB1, MUL1, MRGPRX2, IL6R, GSTP1, TLR2, TGFB1, DHX35,
SYK, AGER, TRPV4, AIF1, TLR4, IL6, MEFV, TLR9, IL17RA, LPL, LOC708732, FFAR2, ADAM17, IL17A, A0A5F7ZV16, PYCARD, AIRE, ADIPOQ, TREM2, EGR1, TICAM2, KLF4, IL1B, EIF2AK2, F6W2A6,
CLEC7A, APOD, SELENOK, APP, C1QTNF3, IL7, TNF, CD74, IL17F, OAS1, ARG2, MAVS, ELANE, AZU1, CSF1R
